Organism: Danio rerio
Source: FishEnrichr library Phenotype GeneRIF Predicted zscore
Set type: genes predicted for the term from their co-expression with genes already linked to it

Genes (51):
hdac9b, dnaaf11, gcgrb, nr5a1a, nsfa, ptmaa, hcrt, gdnfa, npas4a, celf2, kcnip3b, avpr1ab, stmn4, ndr2, emx3, slit2, aicda, pth4, neurog3, mul2, atp6ap2, cyp19a1a, olfm1b, rxfp1, tcf7l2,
tafazzin, fgf23, reep6, zic3, bhlhe40, pcdh15a, hsp70.3, fgf1a, kctd12.1, pth1b, sema6a, sim1a, mtf1, p2rx3a, cxcl11.8, scube1, fgf5, ifng1r, zic2a, lhx2b, cyp21a2, gpr151, ghsra, hsp90aa1.2, tnni1a,
msi2b

Gene set: leukocyte migration
